Organism: Drosophila melanogaster
Source: FlyBase phenotype annotations (phenotypic class, or the anatomical structure affected)

Genes whose perturbation gives this phenotype (8):
- Scr (Sex combs reduced): Scr<13A> (cell autonomous, somatic clone) PMID:6961417; Scr<3> PMID:17249041; Scr<C1> (somatic clone) PMID:6961417; 1 more
- pb (proboscipedia): pb<14> PMID:1348688; pb<22> PMID:1348688; pb<16> PMID:1348688; 60 more
- TfAP-2 (Transcription factor AP-2): TfAP-2<4> PMID:11262226; TfAP-2<19> PMID:11262226; TfAP-2<16> PMID:11262226; 6 more
- trx (trithorax): trx<6.1> (lateral) PMID:10224264; trx<M17> (lateral) PMID:10224264
- N (Notch): N<l1N-ts1> PMID:28305827
- wg (wingless): wg<Act5C.PS> (somatic clone) PMID:15680366
- dpp (decapentaplegic): dpp<d2> PMID:6804094
- tfd: tfd<1>

Further genes annotated to more specific terms (34):
- trpl (transient receptor potential-like)
- ppk28 (pickpocket 28)
- hth (homothorax)
- Kap3 (Kinesin associated protein 3)
- Gr59c (Gustatory receptor 59c)
- gustA (gustatory-defective A)
- Ir7a (Ionotropic receptor 7a)
- Gr32a (Gustatory receptor 32a)
- Ir67a (Ionotropic receptor 67a)
- Dipr (Distal into proximal)
- Ir7g (Ionotropic receptor 7g)
- gustB (gustatory-defective B)
- TrpA1 (Transient receptor potential cation channel A1)
- Gr22f (Gustatory receptor 22f)
- Poxn (Pox neuro)
- OtopLa (Otopetrin-like a)
- Gr5a (Gustatory receptor 5a)
- Ir7c (Ionotropic receptor 7c)
- Ir76b (Ionotropic receptor 76b)
- Gr98a (Gustatory receptor 98a)
- Gr64a (Gustatory receptor 64a)
- Gr33a (Gustatory receptor 33a)
- Gr22e (Gustatory receptor 22e)
- Ir51b (Ionotropic receptor 51b)
- alka (alkaliphile)
- Galphao (G protein alpha subunit o)
- Obp49a (Odorant-binding protein 49a)
- hh (hedgehog)
- Gr8a (Gustatory receptor 8a)
- Ir56b (Ionotropic receptor 56b)
- Ir25a (Ionotropic receptor 25a)
- Gr39b (Gustatory receptor 39b)
- Ir94f (Ionotropic receptor 94f)
- Gr9a (Gustatory receptor 9a)

Phenotype: labellum
The broadened, cushion-like, most distal part of the proboscis. It consists of two regions; its lateral surface has a hemispherical, on which there are approximately 33-34 gustatory (chemosensory) and two mechanosensory bristles. The gustatory bristles are arranged into three ill-defined rows of 10-11 bristles: two medial and one located peripherally. The mechanosensory bristles are located in the most dorsolateral area of the labella surface and are shorter than the gustatory sensilla. The inner (medial) surface bears a series of open collecting channels, the pseudotrachea, that converge medially and conduct food to the tip of the labrum. Taste pegs are present in between the pseudotrachea, with 30-40 on each side.
Identifier: FBbt:00004531
Synonyms: labella; labial palpus; labium
Parent terms: is a integumentary specialization; is a ventral ectoderm derivative; part of adult labial segment; part of distiproboscis
Child terms with annotated genes: adult labellum sensillum (31); pseudotrachea (8); labellar cap (26)
